PBX2 (Homo sapiens): relations recorded in curated interaction databases

PBX2 interacts with AFF4 (IntAct/BioGRID) [PMID 28514442, 33961781]; BAIAP2 (BIND/IntAct/HPRD) [PMID 14667819]; BFSP2 (IntAct/BioGRID) [PMID 32296183]; BLOC1S1 (BIND/IntAct/HPRD) [PMID 14667819]; BLOC1S5 (IntAct/BioGRID) [PMID 32296183]; BRMS1L (IntAct/BioGRID) [PMID 32296183]; C5orf24 (IntAct/BioGRID) [PMID 28514442, 33961781]; CARD9 (IntAct/BioGRID) [PMID 25416956]; CCDC120 (IntAct/BioGRID) [PMID 28514442, 33961781]; CCDC88B (BIND/IntAct/HPRD) [PMID 14667819]; CDCA7L (IntAct/BioGRID) [PMID 32296183]; CENPBD1P (BIND/HPRD) [PMID 14667819]; CIC (BioGRID) [PMID 29844126]; COL20A1 (IntAct/BioGRID) [PMID 28514442]; COPS6 (BIND/IntAct/HPRD) [PMID 14667819]; CREB1 (IntAct/BioGRID) [PMID 25609649]; CUL3 (BioGRID) [PMID 35563538]; DCTN3 (BIND/IntAct/HPRD) [PMID 14667819]; DNAAF8 (IntAct/BioGRID) [PMID 28514442, 33961781]; EFHC1 (IntAct/BioGRID) [PMID 32296183]; ELAVL1 (BioGRID) [PMID 19322201]; ELP1 (BIND/IntAct/HPRD) [PMID 14667819]; EN1 (BioGRID) [PMID 33961781]; EZH2 (BioGRID) [PMID 30779601]; FAM222A (IntAct/BioGRID) [PMID 28514442, 33961781].
PBX2 interacts with FAM90A1 (IntAct/BioGRID) [PMID 32296183]; FEV (IntAct/BioGRID) [PMID 35140242]; FHL2 (BioGRID) [PMID 33961781]; FOXC1 (IntAct/BioGRID) [PMID 25609649]; FOXE1 (IntAct/BioGRID) [PMID 25609649]; FOXI2 (IntAct/BioGRID) [PMID 25609649]; FOXS1 (IntAct/BioGRID) [PMID 25609649]; GPSM3 (BioGRID) [PMID 33961781]; HNRNPH1 (BioGRID) [PMID 26760575]; HNRNPL (BioGRID) [PMID 28611215]; HOXA1 (IntAct/BioGRID) [PMID 25416956]; HOXA10 (BIND) [PMID 12520008]; HOXA5 (IntAct/BioGRID) [PMID 32296183]; HOXA9 (BIND/BioGRID/HPRD) [PMID 10082572, 12520008]; HOXB1 (BIND) [PMID 12520008]; HOXB5 (IntAct/BioGRID) [PMID 32296183]; HOXB8 (HPRD) [PMID 11438208]; HOXC5 (IntAct/BioGRID) [PMID 32296183]; HOXC8 (IntAct/BioGRID) [PMID 32296183]; HOXC9 (IntAct/BioGRID) [PMID 32296183]; KRBA1 (IntAct/BioGRID) [PMID 28514442, 33961781]; LMX1B (IntAct/BioGRID) [PMID 26186194, 28514442, 33961781]; MAB21L1 (IntAct/BioGRID) [PMID 26186194, 28514442, 33961781]; MAB21L2 (IntAct/BioGRID) [PMID 26186194, 28514442, 33961781]; MAGEA1 (IntAct/BioGRID) [PMID 26186194, 28514442, 33961781].
PBX2 interacts with MAP3K20 (BioGRID) [PMID 33961781]; MCRS1 (BIND/IntAct/HPRD) [PMID 14667819]; MEIS1 (BIND/HPRD) [PMID 10082572, 12520008]; MEIS2 (IntAct/BioGRID/HPRD) [PMID 11438208, 26186194, 28514442, 33961781]; MID1IP1 (BioGRID) [PMID 33961781]; MLKL (BIND) [PMID 14667819]; MOV10 (BioGRID) [PMID 22658674]; MSC (IntAct/BioGRID) [PMID 32296183]; MTREX (BIND/IntAct/HPRD) [PMID 14667819]; MTRF1 (BioGRID) [PMID 33961781]; NUP62 (BIND/IntAct/HPRD) [PMID 14667819]; NUTF2 (HPRD) [PMID 14667819]; PBX1 (IntAct/HPRD) [PMID 9482739]; PBX4 (BioGRID) [PMID 33961781]; PCDH8 (BIND) [PMID 12520008]; PCNA (BIND) [PMID 12520008]; PKNOX1 (IntAct/BioGRID/HPRD) [PMID 9482739, 19559479, 26186194, 28514442, 33961781, 35914814]; PKNOX2 (BioGRID) [PMID 33961781]; PLEKHA1 (IntAct/BioGRID) [PMID 28514442, 33961781]; PPFIBP1 (IntAct/BioGRID) [PMID 32296183]; RBPJ (BioGRID) [PMID 36129980]; RIGI (BioGRID) [PMID 32513696]; RIPPLY2 (IntAct/BioGRID) [PMID 32296183]; RNF123 (BioGRID) [PMID 29676528]; RPL4 (BIND/IntAct/HPRD) [PMID 14667819].
PBX2 interacts with RPS6KC1 (BIND/IntAct) [PMID 14667819]; SHMT2 (BioGRID) [PMID 22658674]; SHOX (BioGRID) [PMID 33961781]; SMYD3 (BIND/IntAct/HPRD) [PMID 14667819]; SOX2 (IntAct/BioGRID) [PMID 23667531]; SP7 (IntAct/BioGRID) [PMID 35140242]; SRPRB (IntAct/BioGRID) [PMID 28514442, 33961781]; STK25 (IntAct/BioGRID) [PMID 28514442, 33961781]; TBX5 (BioGRID) [PMID 35182466]; TLX1 (IntAct/BioGRID) [PMID 19559479, 35140242]; TMOD3 (IntAct/BioGRID) [PMID 28514442, 33961781]; TRAF1 (BioGRID) [PMID 25996949]; TTC3 (IntAct) [PMID 35914814]; UBE2E1 (HPRD) [PMID 14667819]; VWA5A (IntAct/BioGRID) [PMID 28514442, 33961781]; WDR4 (IntAct/BioGRID) [PMID 28514442, 33961781]; ZCWPW2 (IntAct/BioGRID) [PMID 32296183]; ZDHHC7 (BIND/IntAct/HPRD) [PMID 14667819]; ZNF587 (IntAct/BioGRID) [PMID 32296183].